regulation of removal of superoxide radicals
Mus musculus, Gene Ontology annotations

Any process that modulates the frequency, rate or extent of removal of superoxide radicals.

Identifier: GO:2000121
Synonyms: regulation of removal of O2-; regulation of removal of oxygen free radicals
Parent terms: is a regulation of superoxide metabolic process; is a regulation of cellular response to oxidative stress; is a regulation of response to reactive oxygen species
Regulates: regulates removal of superoxide radicals
Aspect: biological process
Evidence codes: IEA electronic annotation; IMP mutant phenotype; ISO sequence orthology

Genes annotated directly (7):
- Atox1 (antioxidant 1 copper chaperone): involved in, IEA; ISO
- Nfe2l2 (nuclear factor, erythroid derived 2, like 2): involved in, IMP PMID:20978343
- Gch1 (GTP cyclohydrolase 1): involved in, IEA; ISO
- Cd36 (CD36 molecule): involved in, IMP PMID:20978343
- Fbln5 (fibulin 5): involved in, IMP PMID:15528465
- Atp7a (ATPase, copper transporting, alpha polypeptide): involved in, IEA; ISO
- Dhfr (dihydrofolate reductase): involved in, IMP (occurs in endothelial cell) PMID:19666465
